Relations of Homo sapiens HYPK in MSigDB transcription factor motif sets, through Pathway Commons

HYPK has its expression controlled by CEBPA; ELK1; HAND1; HSF1; PITX2; POU2F1; SP1; SREBF1; STAT6; TCF3; ZEB1.